Organism: Homo sapiens
Source: DisGeNET, all sources
Class: Disease or Syndrome

Score 0.3 or more (13):
HLA-DPB1, TBX21, PTGER2, LTC4S, TBXA2R, POSTN, CYSLTR1, CYSLTR2, CCR3, MS4A2, PTGIR, PTGS2, PTGDR2

Score below 0.1, mostly text-mined (12):
- HLA-DRB1 (major histocompatibility complex, class II, DR beta 1)
- ALOX5 (arachidonate 5-lipoxygenase)
- CYP2C9 (cytochrome P450 family 2 subfamily C member 9)
- ERAS (ES cell expressed Ras)
- HSPA1B (heat shock protein family A (Hsp70) member 1B)
- MMP9 (matrix metallopeptidase 9)
- SLC26A4 (solute carrier family 26 member 4)
- FOSL1 (FOS like 1, AP-1 transcription factor subunit)
- NR1I2 (nuclear receptor subfamily 1 group I member 2)
- CNPY3 (canopy FGF signaling regulator 3)
- UGT1A6 (UDP glucuronosyltransferase family 1 member A6)
- NLRP3 (NLR family pyrin domain containing 3)

Disease: Asthma, Aspirin-Induced
UMLS: C1319853
